Pathway: ATM signaling pathway
Species: Rattus norvegicus
Database: Wikipathways, Enrichment Map gene sets
Identifier: WP654

Genes (21):
Rprm, Ccne1, Ccnd1, Chek2, Cdk6, Casp3, Cycs, Brca1, Ccnb1, Pmaip1, E2f1, Bax, Necab3, Bak1, Casp9, Sfnl1, Gadd45a, Cdk1, Cdkn1a, Tp53, Rb1
